Kinase: ULK2 (unc-51 like autophagy activating kinase 2)
Species: Homo sapiens
Database: KEA3, GTEx.coexp library
Content: genes co-expressed with the kinase across GTEx samples

Co-expressed genes (300):
CCDC91 PAQR3 SCCPDH AP3M2 APLP1 PWWP3A FAM168A FAHD2B STPG1 IFT38 SH3TC2 SYCE1 DDHD2 ANKRD30BL MFAP3L YPEL1 WDR48 FMNL2 MFF GNL1 WASF1 RPS6KC1 ENOX1 NKAIN2 GDF1
STMN4 DPYSL5 C10orf90 CYP51A1-AS1 MYCNOS SH3GL3 PAAF1 CLDND1 LINC01356 LRRC8C-DT GPBP1 PDXK ZNF667-AS1 COPRS SSX2IP ABCA17P FAM181A S100B DBF4B CNP PRR19 CDKL3 ANKRD18DP PEA15 SPMIP6
ZNF569 CFAP36 PPP1R42 FBXO15 LINC02473 CLDN11 FAM225A SRSF12 DNAL1 ANKS1B FAM169A LANCL2 ANKRD45 CKAP5 RPRD1A MDGA2 LANCL1 SCRG1 TTBK2 TCFL5 KLHDC9 LRRC27 LNP1 SEC14L5 SERP2
CCDC181 HAGLR ERMN GRK4 EVI5L TMEFF1 AGAP1 TMEM229A CCDC121 PEX5L GPR137 CBX1 AMZ2 MTMR9 TPGS2 DISP3 RNF141 KHDRBS3 BSN-DT SBF1 STMN1 HDAC2-AS2 USP46 GRIK5 TTYH2
MPP2 MAP7 ZNF536 DDX25 PACRGL SEPTIN8 PLEKHB1 FAM133A TBCB SPOCK3 RAB41 TSNAXIP1 PPM1E KIF6 NACAD ZNF793-AS1 MCMDC2 MBP PCYT1B SLAIN1 SEC61A2 GET1 AGPAT4 EIF4G3 GPR37
TBC1D12 TBC1D26 PDE6D LRRC63 FAM178B DNAAF9 HIPK4 STKLD1 CDK19 IQCE CCDC180 MARCKSL1 CEP97 TLCD3B ARHGAP33 RETREG2 DCTN1 CNTNAP4 GPRC5B ILDR2 CHCHD6 LRRC73 CETN3 ZNF571-AS1 FUZ
ERICH3 IQCK FAM216A CCDC88A LRRC23 AP2B1 SAP18 IBA57-DT LLGL1 ADORA1 ZNF610 FAM135B TMEM151A DNAJC18 HSPA2 CCP110 LINC01664 UPF3A IGSF11 TDRKH NME5 ADO PHYHIPL ANKRD19P CSRNP2
CDKL2 FEZ1 ASRGL1 LINC01649 TTLL9 LRTOMT TSPYL5 AZIN2 MROH8 RFX4 FRS3 LRRCC1 SENP2 IFT88 ZFP28 ZCCHC17 SPAG9 COL20A1 QKI PNMA1 APPBP2 SRPK2 TMEM232 C12orf76 CBY3
FAM161B PCDHA1 GIT1 PLP1 FAM184A ANKRD13B CPEB1 ZFHX2 SPIRE1 GAS2L1P2 MIR9-3HG LINC01102 MTCL3 FAM228B PTGDS GSTM3 AMZ2P1 HDAC11 DDHD1 C22orf46P TMEM144 KIF3A SPECC1 FAHD2CP CTSF
IFT54 MIR4300HG TRIM37 PAFAH1B1 EPB41L3 CCDC171 TUBA1A CCDC112 TP53TG5 MTURN PPIL6 LINC00882 ARHGAP35 RFTN2 SPATA7 WASHC3 SPAG16 KCTD7 KCTD13 CSMD1 FAM149B1 TDRD6 BAP1 LINC01098 TNKS
TMC7 CASC2 ZNF415 HIRIP3 HABP4 KLHL32 NEK4 WDFY3-AS2 HACE1 MORF4L1 EFCAB11 TCEA2 SIK3 PSRC1 KLHDC3 FAM229B TTLL5 SPACA9 CCNY DZIP1 SCNN1D PACS2 LIN28B GNAZ GPM6B
SERINC1 LINC02610 SCRN1 OTUD7A CDC42BPA POMT1 RAB28 GLIPR1L2 CCDC92 EXOC5 CALM2 PPEF1 MORN2 CNTN2 MMD2 DNAJC27 MVB12B IFT22 RND2 PTDSS2 EPHA6 HDGFL3 CFAP263 ZCRB1 CABCOCO1
